Organism: Caenorhabditis elegans
Source: Gene Ontology annotations
Aspect: biological process
Evidence codes: IMP mutant phenotype

Genes annotated directly (1):
- asna-1 (ATPase asna-1): involved in, IMP PMID:17289575

GO term: positive regulation of insulin secretion
Any process that activates or increases the frequency, rate or extent of the regulated release of insulin.
Identifier: GO:0032024
Synonyms: up regulation of insulin secretion; up-regulation of insulin secretion; upregulation of insulin secretion
Parent terms: is a positive regulation of protein secretion; is a regulation of insulin secretion; is a positive regulation of peptide hormone secretion
Regulates: positively regulates insulin secretion
